Organism: Mus musculus
Source: Rat Genome Database disease ontology annotations
Evidence codes: IAGP association of genotype and phenotype; IMP mutant phenotype; ISO sequence orthology

Genes annotated directly (8):
- Trmt61a (tRNA methyltransferase 61A): ISO from ClinVar PMID:25741868
- Smc3 (structural maintenance of chromosomes 3): ISO from CTD; ISO from ClinVar PMID:25741868
- Brd4 (bromodomain containing 4): ISO from ClinVar PMID:25741868; ISO from CTD PMID:29379197
- Rad21 (RAD21 cohesin complex component): ISO from CTD; ISO from ClinVar
- Smc1a (structural maintenance of chromosomes 1A): ISO from CTD; ISO from ClinVar PMID:25741868
- Pds5a (PDS5 cohesin associated factor A): IAGP from MouseDO
- Mau2 (MAU2 sister chromatid cohesion factor): ISO from ClinVar PMID:25741868
- Nipbl (NIPBL cohesin loading factor): IMP PMID:19763162; ISO from ClinVar PMID:15146185; ISO from CTD PMID:19763162; 1 more | severity, ISO PMID:27125329

Further genes annotated to more specific terms (4):
- Aff4 (AF4/FMR2 family, member 4)
- Taf6 (TATA-box binding protein associated factor 6)
- Kmt2a (lysine (K)-specific methyltransferase 2A)
- Hdac8 (histone deacetylase 8)

Disease: Cornelia de Lange syndrome
A syndrome that is characterized by slow growth before and after birth, intellectual disability that is usually severe to profound, skeletal abnormalities involving the arms and hands, and distinctive facial features.
Identifier: DOID:11725
Synonyms: BDLS; Brachmann De Lange syndrome; CDL; CDLS; de Lange's syndrome; de Lange syndrome
Parent terms: is a monogenic disease; is a chromosomal disease; is a intellectual disability; is a syndrome; is a Multiple Abnormalities
Child terms with annotated genes: Cornelia de Lange syndrome 6 (2); Cornelia de Lange syndrome 1 (7); Cornelia de Lange syndrome 2 (1); Cornelia de Lange syndrome 3 (1); Cornelia de Lange syndrome 4 (1); Cornelia de Lange syndrome 5 (1); Cornelia de Lange syndrome 7 (1)
